MP:0001793 altered susceptibility to infection
Mus musculus, Enrichr library MGI Mammalian Phenotype 2017

Set type: genes associated with a phenotype

Genes (16):
- Ciita (class II transactivator)
- Ifnar1 (interferon (alpha and beta) receptor 1)
- Ifng (interferon gamma)
- Ifnlr1 (interferon lambda receptor 1)
- Il13 (interleukin 13)
- Il15 (interleukin 15)
- Il21r (interleukin 21 receptor)
- Il4 (interleukin 4)
- Il4ra (interleukin 4 receptor, alpha)
- Il5 (interleukin 5)
- Lyst (lysosomal trafficking regulator)
- Mx1 (MX dynamin-like GTPase 1)
- Spp1 (secreted phosphoprotein 1)
- Tecpr1 (tectonin beta-propeller repeat containing 1)
- Ticam1 (TIR domain containing adaptor molecule 1)
- Tlr4 (toll-like receptor 4)
